# Lupus vulgaris

Organism: Homo sapiens
Source: miEAA, MNDR precursor

microRNAs (418):
hsa-mir-208b hsa-mir-602 hsa-mir-425 hsa-mir-552 hsa-mir-517c hsa-mir-603 hsa-mir-340 hsa-mir-338 hsa-mir-146b hsa-mir-522 hsa-mir-208a hsa-mir-708 hsa-mir-1234 hsa-mir-500b hsa-mir-29c hsa-mir-296 hsa-mir-769 hsa-mir-188 hsa-mir-432 hsa-mir-520g hsa-mir-382 hsa-mir-520c hsa-mir-93 hsa-mir-376b hsa-mir-196b
hsa-mir-569 hsa-mir-494 hsa-mir-658 hsa-mir-660 hsa-mir-20a hsa-mir-650 hsa-mir-632 hsa-mir-567 hsa-mir-106a hsa-mir-621 hsa-mir-122 hsa-mir-452 hsa-mir-377 hsa-mir-491 hsa-mir-1180 hsa-mir-646 hsa-mir-326 hsa-mir-215 hsa-mir-302a hsa-mir-130a hsa-mir-608 hsa-mir-1305 hsa-mir-429 hsa-mir-25 hsa-mir-760
hsa-mir-2110 hsa-mir-378e hsa-mir-627 hsa-mir-346 hsa-mir-544a hsa-mir-378c hsa-mir-33b hsa-mir-572 hsa-mir-202 hsa-mir-758 hsa-mir-2861 hsa-mir-1207 hsa-mir-374b hsa-mir-181d hsa-mir-411 hsa-mir-23b hsa-mir-575 hsa-mir-513c hsa-mir-1915 hsa-mir-636 hsa-mir-210 hsa-mir-502 hsa-mir-92b hsa-mir-455 hsa-mir-376c
hsa-mir-517a hsa-mir-139 hsa-mir-365b hsa-mir-106b hsa-mir-433 hsa-mir-498 hsa-mir-1286 hsa-mir-26b hsa-mir-198 hsa-mir-99a hsa-mir-513b hsa-mir-525 hsa-mir-134 hsa-mir-95 hsa-mir-577 hsa-mir-197 hsa-mir-519d hsa-mir-323a hsa-mir-1322 hsa-mir-375 hsa-mir-448 hsa-let-7d hsa-mir-507 hsa-mir-331 hsa-mir-545
hsa-mir-1287 hsa-let-7i hsa-mir-516b-1 hsa-mir-612 hsa-mir-527 hsa-mir-27b hsa-mir-485 hsa-mir-224 hsa-mir-449b hsa-mir-363 hsa-mir-490 hsa-mir-944 hsa-let-7g hsa-mir-297 hsa-mir-625 hsa-mir-922 hsa-let-7c hsa-mir-499a hsa-mir-19a hsa-mir-373 hsa-mir-616 hsa-mir-130b hsa-mir-520a hsa-mir-301a hsa-mir-582
hsa-mir-1275 hsa-mir-28 hsa-mir-615 hsa-mir-337 hsa-mir-301b hsa-mir-744 hsa-mir-935 hsa-mir-659 hsa-mir-617 hsa-mir-199b hsa-mir-21 hsa-mir-1228 hsa-mir-516a-2 hsa-mir-640 hsa-mir-1301 hsa-mir-873 hsa-mir-23a hsa-mir-542 hsa-mir-431 hsa-mir-497 hsa-mir-641 hsa-mir-1471 hsa-mir-504 hsa-mir-595 hsa-mir-34b
hsa-mir-499b hsa-mir-574 hsa-let-7a-1 hsa-mir-1290 hsa-mir-630 hsa-mir-206 hsa-mir-27a hsa-mir-532 hsa-mir-17 hsa-mir-223 hsa-mir-149 hsa-mir-942 hsa-mir-1256 hsa-mir-32 hsa-mir-1258 hsa-mir-410 hsa-mir-144 hsa-mir-298 hsa-mir-152 hsa-mir-591 hsa-mir-633 hsa-mir-186 hsa-mir-520d hsa-mir-107 hsa-mir-200c
hsa-mir-362 hsa-mir-1909 hsa-mir-583 hsa-mir-449a hsa-mir-675 hsa-mir-3186 hsa-mir-1245a hsa-mir-98 hsa-mir-642b hsa-mir-662 hsa-mir-548c hsa-mir-628 hsa-mir-488 hsa-mir-1179 hsa-mir-30d hsa-mir-663a hsa-mir-1249 hsa-mir-1271 hsa-mir-1227 hsa-mir-205 hsa-mir-154 hsa-mir-302c hsa-mir-421 hsa-mir-599 hsa-mir-590
hsa-mir-518c hsa-mir-487b hsa-mir-1181 hsa-mir-450b hsa-mir-3196 hsa-mir-524 hsa-mir-1246 hsa-mir-146a hsa-mir-195 hsa-mir-584 hsa-mir-652 hsa-mir-520e hsa-mir-222 hsa-mir-151b hsa-mir-15b hsa-mir-1245b hsa-mir-378a hsa-mir-99b hsa-let-7b hsa-mir-519b hsa-mir-1260a hsa-mir-1323 hsa-mir-18a hsa-mir-663b hsa-mir-135b
hsa-mir-361 hsa-mir-648 hsa-mir-3151 hsa-mir-1183 hsa-mir-302b hsa-mir-147b hsa-mir-345 hsa-mir-100 hsa-mir-181c hsa-mir-190a hsa-mir-383 hsa-mir-423 hsa-mir-551a hsa-mir-495 hsa-mir-132 hsa-mir-374a hsa-mir-611 hsa-mir-151a hsa-mir-1303 hsa-mir-520f hsa-mir-384 hsa-mir-637 hsa-mir-96 hsa-mir-10b hsa-mir-718
hsa-mir-487a hsa-let-7a-2 hsa-mir-484 hsa-mir-1229 hsa-mir-184 hsa-mir-657 hsa-mir-544b hsa-mir-600 hsa-mir-150 hsa-mir-510 hsa-mir-1299 hsa-mir-320e hsa-mir-518e hsa-mir-185 hsa-mir-3940 hsa-mir-523 hsa-mir-671 hsa-mir-125a hsa-mir-2355 hsa-mir-1273c hsa-mir-518b hsa-mir-483 hsa-mir-20b hsa-mir-526b hsa-mir-635
hsa-mir-624 hsa-mir-216b hsa-mir-424 hsa-mir-200a hsa-mir-1469 hsa-mir-885 hsa-mir-142 hsa-mir-1293 hsa-mir-18b hsa-mir-378f hsa-mir-1827 hsa-mir-330 hsa-mir-378i hsa-mir-422a hsa-mir-519c hsa-mir-369 hsa-mir-548b hsa-mir-571 hsa-mir-30e hsa-mir-598 hsa-mir-938 hsa-mir-503 hsa-mir-516a-1 hsa-mir-15a hsa-mir-561
hsa-mir-137 hsa-mir-328 hsa-mir-1266 hsa-mir-506 hsa-mir-4257 hsa-mir-511 hsa-mir-22 hsa-mir-493 hsa-mir-34a hsa-mir-629 hsa-mir-378b hsa-mir-148a hsa-mir-200b hsa-mir-300 hsa-mir-140 hsa-mir-3148 hsa-mir-145 hsa-mir-4306 hsa-mir-323b hsa-mir-508 hsa-mir-148b hsa-mir-127 hsa-mir-593 hsa-mir-596 hsa-mir-212
hsa-mir-136 hsa-mir-30a hsa-mir-1236 hsa-mir-221 hsa-mir-766 hsa-mir-1297 hsa-mir-655 hsa-mir-518f hsa-mir-183 hsa-mir-30b hsa-mir-668 hsa-mir-372 hsa-mir-339 hsa-mir-31 hsa-mir-193b hsa-mir-192 hsa-mir-520b hsa-mir-516b-2 hsa-mir-191 hsa-mir-505 hsa-mir-33a hsa-let-7a-3 hsa-mir-320a hsa-mir-654 hsa-mir-335
hsa-mir-539 hsa-mir-642a hsa-mir-182 hsa-mir-592 hsa-mir-211 hsa-mir-601 hsa-mir-874 hsa-mir-204 hsa-mir-610 hsa-mir-299 hsa-mir-520h hsa-let-7e hsa-mir-379 hsa-mir-378g hsa-mir-214 hsa-mir-193a hsa-mir-3163 hsa-mir-302e hsa-mir-367 hsa-mir-217 hsa-mir-190b hsa-mir-454 hsa-mir-1224 hsa-mir-661 hsa-mir-371a
hsa-mir-381 hsa-mir-409 hsa-mir-519e hsa-mir-378h hsa-mir-126 hsa-mir-647 hsa-mir-765 hsa-mir-619 hsa-mir-449c hsa-mir-711 hsa-mir-10a hsa-mir-147a hsa-mir-451b hsa-mir-342 hsa-mir-1247 hsa-mir-622 hsa-mir-767 hsa-mir-500a hsa-mir-492 hsa-mir-325 hsa-mir-187 hsa-mir-614 hsa-mir-486-1 hsa-mir-34c hsa-mir-216a
hsa-mir-141 hsa-mir-370 hsa-mir-29a hsa-mir-570 hsa-mir-564 hsa-mir-638 hsa-mir-589 hsa-mir-302d hsa-mir-489 hsa-mir-143 hsa-mir-302f hsa-mir-324 hsa-mir-451a hsa-mir-933 hsa-mir-501 hsa-mir-155 hsa-mir-1296 hsa-mir-605
